Phenotype: abnormal replication fork reversal
Species: Schizosaccharomyces pombe
Database: PomBase single-locus phenotype annotations
Description: A cell phenotype observed in the vegetative growth phase of the life cycle in which stalled replication forks are unwound four-stranded structures resembling Holliday junctions, but are not subsequently resolved correctly.
Identifier: FYPO:0003067
Synonyms: abnormal replication fork reversal during vegetative growth
Parent terms: is a abnormal cellular process during vegetative growth

Genes whose perturbation gives this phenotype (2):
- cds1 (replication checkpoint kinase cds1): cds1delta (deletion, microscopy) PMID:22682245
- dna2 (DNA replication endonuclease-helicase Dna2): dna2-S219A (amino_acid_mutation, Not assayed or wild type, microscopy) PMID:22682245; dna2-L1097S (amino_acid_mutation, Not assayed or wild type, microscopy) PMID:22682245; dna2delta (deletion, microscopy) PMID:22682245
